Disease: SLC26A2-related skeletal dysplasia
Species: Homo sapiens
Database: GenCC gene-disease validity submissions
Identifier: MONDO:0100592

Genes (1):
- SLC26A2 (solute carrier family 26 member 2): definitive (autosomal recessive, ClinGen) PMID:8528239 PMID:8571951; definitive (autosomal recessive, Natera)
